GO term: NEDD8 transferase activity
Species: Canis lupus familiaris
Database: Gene Ontology annotations
Description: Catalysis of the transfer of NEDD8 from one protein to another via the reaction X-NEDD8 + Y = Y-NEDD8 + X, where both X-NEDD8 and Y-NEDD8 are covalent linkages.
Identifier: GO:0019788
Parent terms: is a ubiquitin-like protein transferase activity
Child terms with annotated genes: NEDD8 conjugating enzyme activity (2); NEDD8 ligase activity (1)
Aspect: molecular function
Evidence codes: IBA biological aspect of ancestor; IEA electronic annotation

Genes annotated directly (2):
- UBE2F (ubiquitin conjugating enzyme E2 F (putative)): enables, IEA
- UBE2M (ubiquitin conjugating enzyme E2 M): enables, IBA; IEA

Genes annotated directly: enables, IBA (4):
- A0A8I3P8I3
- DCUN1D3 (defective in cullin neddylation 1 domain containing 3)
- DCUN1D4 (defective in cullin neddylation 1 domain containing 4)
- DCUN1D5 (defective in cullin neddylation 1 domain containing 5)

Further genes annotated to more specific terms (1):
RNF7
